Organism: Schizosaccharomyces pombe
Source: PomBase single-locus phenotype annotations

Genes whose perturbation gives this phenotype (1):
- vma1 (V-type ATPase V1 domain-containing subunit A): vma1delta (deletion, Substance quantification) PMID:19734666

Phenotype: increased vacuolar glutamate level
A cell phenotype observed in the vegetative growth phase of the life cycle in which the amount of L-glutamate measured in the vacuole is higher than normal.
Identifier: FYPO:0001731
Synonyms: increased level of glutamate in vacuole; increased vacuolar glutamate level during vegetative growth; increased vacuolar L-glutamate level
Parent terms: is a increased cellular glutamate level; is a increased level of substance in vacuole
